Serine/threonine kinase 35 family (STK35)
Homo sapiens, HGNC gene groups

References: PMID:19756140.

Identifier: HGNC group 3703

Members (2):
- STK35 (serine/threonine kinase 35)
- PDIK1L (PDLIM1 interacting kinase 1 like)
